Organism: Homo sapiens
Source: DisGeNET, all sources
Class: Pathologic Function

Score 0.1 to 0.3 (16):
FAS, C4A, CDH3, CCR1, DNASE1L3, HLA-B, IL10, IL12A, MEFV, STAT4, TLR4, KLRC4, ERAP1, IL23R, UBAC2, IL12A-AS1

Disease: Immunologic hypersensitivity
UMLS: C0237653
